Organism: Mus musculus
Source: DoRothEA, low-confidence levels D and E
Confidence scale: A (highest, curated) to E (lowest, predicted from motifs or co-expression)

Confidence E, positive mode of regulation (220):
2510002D24Rik, 4933405L10Rik, 4933427D14Rik, Aamdc, Acbd4, Add1, Aip, Akt3, Alkbh1, Ampd3, Amz2, Anapc16, Anks3, Apbb1, Arhgap10, Arhgef17, Arhgef25, Arl3, Arl6ip4, Bivm, Brd3os, Cacnb1, Caml, Cbx7, Ccnb1ip1,
Cdadc1, Cdipt, Cdk9, Cdkn1b, Cep68, Cers5, Cfap36, Cln5, Clpb, Commd6, Copg1, Cramp1, Crtap, Crtc3, Cry2, Cryzl1, Csnk1e, Ctsb, Ctsf, Czib, Dcp1b, Dhcr7, Dipk1b, Dnajc18, Dph7,
Dtx3, Efemp2, Efhd1, Eid2b, Eif3f, Eif3g, Eif3h, Eif3l, Eif4enif1, Emd, Enkd1, Eno2, Epc1, Ercc5, Evc2, Ezh1, Fbxo31, Fbxw4, Fcgr2b, Fcgr3, Fkbp8, Flt3l, Fmc1, Fxyd1, Gon4l,
Gprasp1, Grik5, Gtf2ird2, H2aj, H2az2, Habp4, Hand2, Helq, Hid1, Hrc, Il11ra1, Il11ra2, Ilkap, Ing1, Inpp5a, Iscu, Kank2, Kat8, Klhdc1, Lama5, Lamb2, Lgi4, Lims2, Lrch1, Lrch2,
Maf1, Magi2, Maml1, Map3k3, Map7d3, Mast2, Mecp2, Mill1, Mill2, Mob2, Mrps21, Mutyh, Naca, Nacad, Negr1, Nek9, Nenf, Nfatc4, Ngdn, Npr2, Nr2f2, Nt5c3b, Numbl, P4hb, Parl,
Parp6, Pcbp4, Pcnp, Pde1a, Pfdn5, Phf1, Phf2, Piwil4, Pkd2, Plcg1, Pou6f1, Ppif, Ppp1r3f, Prkra, Prpf3, Prrt1, Rab11fip3, Radil, Rbm47, Rgs11, Rnf180, Rnf5, Rpl14, Rpl19, Rpl22,
Rpl29, Rpl37, Rpl4, Rps25, Rps27rt, Rragb, Rras, Sarnp, Scamp2, Scmh1, Sgf29, Slc25a38, Snrpn, Sobp, Sorbs3, Spata6, Spry2, Ssbp2, St6galnac6, Stmn4, Taf3, Tars3, Tcea2, Tceal1, Terf2ip,
Thap7, Thoc1, Thyn1, Timm9, Tmem240, Tmem50b, Tmem8b, Tmod2, Tnfsf12, Tns2, Tomm7, Trpc1, Trpv4, Tsc22d1, Tspyl2, Ttf1, Tubg2, Tulp3, Uimc1, Usp13, Uvrag, Vamp2, Vdac1, Vps72, Wnt6,
Xpa, Zbtb4, Zc3h10, Zcwpw1, Zfand1, Zfp2, Zfp251, Zfp28, Zfp358, Zfp438, Zfp637, Zfp647, Zfp7, Zfp763, Zfp9, Zkscan14, Zkscan17, Zrsr2-ps1, Zscan18, Zscan21

Transcription factor: Zfp760 (zinc finger protein 760)
